microRNA set: RNA polymerase II preinitiation complex assembly (GO:0051123)
Species: Mus musculus
Database: miEAA, GO Annotations indirect mature

microRNAs (67):
- mmu-miR-10a-5p
- mmu-miR-10b-5p
- mmu-miR-1192
- mmu-miR-1195
- mmu-miR-1199-5p
- mmu-miR-124-3p
- mmu-miR-125b-1-3p
- mmu-miR-129-1-3p
- mmu-miR-129-2-3p
- mmu-miR-129-5p
- mmu-miR-146a-5p
- mmu-miR-149-5p
- mmu-miR-17-5p
- mmu-miR-181a-5p
- mmu-miR-1896
- mmu-miR-190a-5p
- mmu-miR-1971
- mmu-miR-1981-5p
- mmu-miR-216a-5p
- mmu-miR-24-3p
- mmu-miR-290b-5p
- mmu-miR-298-5p
- mmu-miR-3064-5p
- mmu-miR-3065-5p
- mmu-miR-3069-5p
- mmu-miR-3073a-3p
- mmu-miR-3085-3p
- mmu-miR-3087-3p
- mmu-miR-3089-5p
- mmu-miR-3093-5p
- mmu-miR-30e-5p
- mmu-miR-3102-3p
- mmu-miR-3110-5p
- mmu-miR-323-3p
- mmu-miR-339-5p
- mmu-miR-340-5p
- mmu-miR-3470a
- mmu-miR-3470b
- mmu-miR-3473d
- mmu-miR-3474
- mmu-miR-34a-5p
- mmu-miR-34b-5p
- mmu-miR-34c-5p
- mmu-miR-363-5p
- mmu-miR-431-5p
- mmu-miR-449a-5p
- mmu-miR-449b
- mmu-miR-449c-5p
- mmu-miR-466f-3p
- mmu-miR-466m-3p
- mmu-miR-466o-3p
- mmu-miR-466q
- mmu-miR-467f
- mmu-miR-495-3p
- mmu-miR-5098
- mmu-miR-5101
- mmu-miR-5125
- mmu-miR-5134-5p
- mmu-miR-669b-5p
- mmu-miR-669c-3p
- mmu-miR-669e-5p
- mmu-miR-674-5p
- mmu-miR-706
- mmu-miR-709
- mmu-miR-742-3p
- mmu-miR-804
- mmu-miR-876-5p
